Organism: Arabidopsis thaliana
Source: Gene Ontology annotations
Aspect: biological process
Evidence codes: IDA direct assay; IEA electronic annotation

Genes annotated directly (1):
- F2KP (fructose-2,6-bisphosphatase): involved in, IDA PMID:11672433

Genes annotated directly: involved in, IEA (9):
AT1G12000, MEE51, PFK1, PFK2, PFK3, PFK4, PFK5, PFK6, PFK7

GO term: fructose 6-phosphate metabolic process
The chemical reactions and pathways involving fructose 6-phosphate, also known as F6P. The D-enantiomer is an important intermediate in glycolysis, gluconeogenesis, and fructose metabolism.
Identifier: GO:0006002
Synonyms: fructose 6-phosphate metabolism
Parent terms: is a organophosphate metabolic process; is a carbohydrate derivative metabolic process
